Organism: Homo sapiens
Source: Enrichr library Rare Diseases GeneRIF Gene Lists
Set type: genes associated with a disease
Resource: https://www.ncbi.nlm.nih.gov/gene/about-generif

Genes (29):
AP3B1, ASIP, ATRN, BRAF, CDKN2A, EDNRB, GPR143, GSTM1, GSTT1, HPS1, KIT, MC1R, MGRN1, MITF, MLANA, MYO5A, MYO7A, OCA2, PAX3, PMEL, SLC45A2, SOX10, TMC8, TP53, TYR,
TYRP1, VDR, VPS13B, XPC

Gene set: Skin cancer non melanoma childhood
